Organism: Homo sapiens
Source: Enrichr library Rummagene kinases
Set type: gene sets mined from supplementary tables of open-access papers
Resource: https://rummagene.com/

Genes (72):
- RAD50 (RAD50 double strand break repair protein)
- POLD1 (DNA polymerase delta 1, catalytic subunit)
- CHEK1 (checkpoint kinase 1)
- KDR (kinase insert domain receptor)
- FGF3 (fibroblast growth factor 3)
- EP300 (EP300 lysine acetyltransferase)
- FANCD2 (FA complementation group D2)
- EGFR (epidermal growth factor receptor)
- MRE11 (MRE11 double strand break repair nuclease)
- AKT1 (AKT serine/threonine kinase 1)
- PDGFRB (platelet derived growth factor receptor beta)
- AKT3 (AKT serine/threonine kinase 3)
- PIK3R1 (phosphoinositide-3-kinase regulatory subunit 1)
- VEGFA (vascular endothelial growth factor A)
- CTNNB1 (catenin beta 1)
- MYD88 (MYD88 innate immune signal transduction adaptor)
- MSH2 (mutS homolog 2)
- ESR1 (estrogen receptor 1)
- FGFR3 (fibroblast growth factor receptor 3)
- FAS (Fas cell surface death receptor)
- RAD54L (RAD54 like)
- PTPN11 (protein tyrosine phosphatase non-receptor type 11)
- RAD51 (RAD51 recombinase)
- RICTOR (RPTOR independent companion of MTOR complex 2)
- KRAS (KRas proto-oncogene, GTPase)
- RAD51D (RAD51 paralog D)
- ATR (ATR checkpoint kinase)
- GSK3B (glycogen synthase kinase 3 beta)
- FGF4 (fibroblast growth factor 4)
- PLCG2 (phospholipase C gamma 2)
- JAK2 (Janus kinase 2)
- RAD51C (RAD51 paralog C)
- ABL1 (ABL proto-oncogene 1, non-receptor tyrosine kinase)
- ERBB4 (erb-b2 receptor tyrosine kinase 4)
- NBN (nibrin)
- BLM (BLM RecQ like helicase)
- PALB2 (partner and localizer of BRCA2)
- BARD1 (BRCA1 associated RING domain 1)
- GRIN2A (glutamate ionotropic receptor NMDA type subunit 2A)
- NTRK1 (neurotrophic receptor tyrosine kinase 1)
- CSF1R (colony stimulating factor 1 receptor)
- MLH1 (mutL homolog 1)
- KIT (KIT proto-oncogene, receptor tyrosine kinase)
- BRIP1 (BRCA1 interacting DNA helicase 1)
- CHEK2 (checkpoint kinase 2)
- RAC1 (Rac family small GTPase 1)
- JAK1 (Janus kinase 1)
- CDK12 (cyclin dependent kinase 12)
- NTRK2 (neurotrophic receptor tyrosine kinase 2)
- PIK3CA (phosphatidylinositol-4,5-bisphosphate 3-kinase catalytic subunit alpha)
- RAD51B (RAD51 paralog B)
- MAPKAP1 (MAPK associated protein 1)
- FLT1 (fms related receptor tyrosine kinase 1)
- BRCA1 (BRCA1 DNA repair associated)
- SRC (SRC proto-oncogene, non-receptor tyrosine kinase)
- FANCA (FA complementation group A)
- PARP1 (poly(ADP-ribose) polymerase 1)
- FGFR2 (fibroblast growth factor receptor 2)
- MSH6 (mutS homolog 6)
- PMS2 (PMS1 homolog 2, mismatch repair system component)
- MUTYH (mutY DNA glycosylase)
- TP53 (tumor protein p53)
- GNAQ (G protein subunit alpha q)
- IGF2 (insulin like growth factor 2)
- HGF (hepatocyte growth factor)
- IGF1R (insulin like growth factor 1 receptor)
- IRS2 (insulin receptor substrate 2)
- BRCA2 (BRCA2 DNA repair associated)
- RET (ret proto-oncogene)
- POLE (DNA polymerase epsilon, catalytic subunit)
- RAD52 (RAD52 DNA repair protein)
- NF1 (neurofibromin 1)

Set: PMC8628206-mmc7.xlsx-Sheet1-ATM ATM
Study: PMC8628206
